microRNA set: COMMD3-BMI1
Species: Homo sapiens
Database: miEAA, miRTarBase mature

microRNAs (40):
hsa-miR-548a-5p, hsa-miR-548ab, hsa-miR-3942-5p, hsa-miR-548am-5p, hsa-miR-548i, hsa-miR-548ar-5p, hsa-miR-548d-5p, hsa-miR-548au-5p, hsa-miR-195-3p, hsa-miR-548b-5p, hsa-miR-548o-5p, hsa-miR-548ak, hsa-miR-548bb-5p, hsa-miR-548as-5p, hsa-miR-4495, hsa-miR-548aq-5p, hsa-miR-380-3p, hsa-miR-559, hsa-miR-548t-5p, hsa-miR-3120-3p, hsa-miR-586, hsa-miR-548w, hsa-miR-338-5p, hsa-miR-548n, hsa-miR-548ad-5p,
hsa-miR-411-3p, hsa-miR-548y, hsa-miR-548ap-5p, hsa-miR-548j-5p, hsa-miR-548ae-5p, hsa-miR-548c-5p, hsa-miR-4666a-3p, hsa-miR-548az-5p, hsa-miR-379-3p, hsa-miR-548h-5p, hsa-miR-4703-5p, hsa-miR-548ay-5p, hsa-miR-153-5p, hsa-miR-580-5p, hsa-miR-16-2-3p
